Organism: Bos taurus
Source: Gene Ontology annotations
Aspect: molecular function
Evidence codes: IEA electronic annotation

Genes annotated directly (3):
- EZH1 (enhancer of zeste 1 polycomb repressive complex 2 subunit): enables, IEA
- NSD3 (nuclear receptor binding SET domain protein 3): enables, IEA
- EZH2 (enhancer of zeste 2 polycomb repressive complex 2 subunit): enables, IEA

GO term: histone H3K27 trimethyltransferase activity
Catalysis of the reaction: L-lysyl27-[histone H3] + 3 S-adenosyl-L-methionine = 3 H+ + N6,N6,N6-trimethyl-L-lysyl27-[histone H3] + 3 S-adenosyl-L-homocysteine. This reaction is the successive addition of three methyl groups to the unmethylated lysine residue at position 27 of histone H3, producing histone H3K27me3.
Identifier: GO:0140951
Synonyms: histone H3-K27 trimethylase activity; histone H3K27 mono/di/trimethylase activity; histone H3K27 trimethylase activity; histone lysine N-trimethyltransferase activity (H3-K27 specific)
Parent terms: is a histone H3K27 methyltransferase activity
